# epidermal cell fate specification (GO:0009957)

Organism: Caenorhabditis elegans
Source: WormEnrichr library Coexpression Predicted GO Biological Process 2018
Set type: genes predicted for the term from their co-expression with genes already linked to it

Genes (200):
mig-13, sms-2, sup-17, cdl-1, tlp-1, ceh-20, unc-130, rsp-2, rsp-8, zfp-1, lnp-1, mls-2, C56E6.2, cwn-2, nhr-25, cst-1, cdt-1, rnp-7, rsp-3, mrg-1, F33H2.3, puf-9, cks-1, snr-3, wnk-1,
cdc-25.2, cht-1, ham-1, hst-6, sek-3, ergi-3, lin-32, kin-19, elof-1, Y48A6B.3, W09G3.8, xnp-1, wrm-1, pha-4, hrpa-1, rabr-1, fox-1, mix-1, ceh-38, ceh-27, gei-4, rnp-2, pqn-80, unc-84, sptf-1,
spat-3, hcp-6, nono-1, let-607, dhhc-1, flh-2, pbrm-1, csk-1, sdn-1, dsh-1, R04A9.7, Y17G7B.18, lsy-12, C06E1.9, ebax-1, swsn-1, taf-12, Y54E10A.10, ksr-1, top-1, klp-20, goa-1, cec-4, ina-1, snr-1,
pola-1, tsp-21, let-526, cfz-2, lgl-1, arf-1, ceh-32, dpy-27, dpy-26, hlh-14, sys-1, ced-11, syd-2, pix-1, lhpp-1, rsp-4, ubc-3, let-60, ham-2, rnst-2, cdc-14, copz-1, unc-101, daf-1, mnm-2,
lin-26, hpl-1, pptr-1, cki-1, ags-3, unc-62, cyk-4, hmp-1, mig-2, vhl-1, ceh-43, ceh-13, apb-1, mig-14, lsm-3, afd-1, sec-61.G, mig-15, dhcr-7, mbk-2, pop-1, sox-2, ain-1, sam-10, cyd-1,
egl-27, vab-23, mom-5, ceh-36, dpy-30, ztf-11, ergi-1, gldi-4, pmk-1, cnt-2, asd-1, flwr-1, hel-1, coh-1, epc-1, efn-4, cbp-1, lgg-2, his-72, ceh-37, mog-3, T14G8.3, madf-2, ekl-4, alg-2,
tam-1, cya-1, sup-37, ins-2, scm-1, unc-50, vab-3, dpff-1, lin-37, cav-1, hlh-2, F54E7.9, knl-3, mec-8, exc-4, unc-61, sam-4, wdr-46, kal-1, epg-9, cnd-1, gna-1, tbx-2, lin-40, ceh-30,
hmr-1, eya-1, uaf-2, mdt-18, let-418, sex-1, nfyb-1, dgn-1, let-19, ldb-1, plr-1, nsy-1, bet-1, fkb-1, ccr-4, rho-1, sel-12, dpy-22, hmg-1.1, mab-20, lit-1, casc-3, chd-3, arx-6, lin-66
